negative regulation of IP-10 production (GO:0071659)
Homo sapiens, miEAA, GO Annotations indirect mature

microRNAs (7):
hsa-miR-6088, hsa-miR-4708-5p, hsa-miR-143-3p, hsa-miR-335-5p, hsa-let-7a-5p, hsa-miR-502-5p, hsa-miR-4770
